Structure: Z1.ppaap
Species: Caenorhabditis elegans
Database: Alliance of Genome Resources curated wild-type expression
Description: post-embryonic cell of pedigree Z1.ppaap
Identifier: WBbt:0007643
Parent terms: is a post-embryonic cell

Genes expressed here (1):
- lin-12 (lin-12/Notch intracellular domain): (Nematoda Life Stage, in situ reporter) PMID:8647389
